Steroid 21-hydroxylase (CYP21A2)
Therapeutic Target Database, clinical trial target

Gene: CYP21A2
Synonyms: 21-OHase; Cytochrome P-450c21; Cytochrome P450 21; Cytochrome P450 XXI; Cytochrome P450-C21; Cytochrome P450-C21B
Class: Cytochrome P450 family
EC number: EC 1.14.14.16
Function: A cytochrome P450 monooxygenase that plays a major role in adrenal steroidogenesis. Catalyzes the hydroxylation at C-21 of progesterone and 17alpha-hydroxyprogesterone to respectively form 11-deoxycorticosterone and 11-deoxycortisol, intermediate metabolites in the biosynthetic pathway of mineralocorticoids and glucocorticoids (PubMed:25855791, PubMed:10602386, PubMed:16984992, PubMed:22014889, PubMed:27721825). Mechanistically, uses molecular oxygen inserting one oxygen atom into a substrate, and reducing the second into a water molecule, with two electrons provided by NADPH via cytochrome P450 reductase (CPR; NADPH-ferrihemoprotein reductase) (PubMed:25855791). {ECO:0000269|PubMed:10602386, ECO:0000269|PubMed:16984992, ECO:0000269|PubMed:22014889, ECO:0000269|PubMed:25855791, ECO:0000269|PubMed:27721825}.

Drugs by highest clinical status
Phase 1/2: BBP-631
